gluconeogenesis
Schizosaccharomyces pombe, Gene Ontology annotations

The formation of glucose from noncarbohydrate precursors, such as pyruvate, amino acids and glycerol.

Identifier: GO:0006094
Synonyms: glucose biosynthesis; glucose biosynthetic process
Parent terms: is a glucose metabolic process; is a hexose biosynthetic process
Aspect: biological process
Evidence codes: IBA biological aspect of ancestor; IEA electronic annotation; ISO sequence orthology

Genes annotated directly (7):
- fba1 (fructose-bisphosphate aldolase Fba1): involved in, IBA
- fbp1 (fructose-1,6-bisphosphatase Fbp1): involved in, ISO; IBA; IEA
- pyr1 (pyruvate carboxylase Pyr1): involved in, IEA; IBA
- pgk1 (phosphoglycerate kinase Pgk1): involved in, IBA
- gpm1 (phosphoglycerate mutase Gpm1): involved in, ISO
- pgi1 (glucose-6-phosphate isomerase): involved in, IEA; IBA
- tpi1 (triose-phosphate isomerase Tpi1): involved in, IBA; IEA
